Organism: Drosophila melanogaster
Source: Alliance of Genome Resources curated wild-type expression

Genes expressed here (8):
- betaTry (betaTrypsin): (adult stage, transcript expression) PMID:30650359
- EMC1 (ER membrane protein complex subunit 1): (adult stage, immunohistochemistry) PMID:38031990
- EMC3 (ER membrane protein complex subunit 3): (adult stage, immunohistochemistry) PMID:38031990
- lambdaTry (lambdaTry): (adult stage, transcript expression) PMID:30650359
- Mvl (Malvolio): (adult stage, immunohistochemistry) PMID:16651563
- Myo31DF (Myosin 31DF): (adult stage, transcript expression) PMID:30650359
- Tsp2A (Tetraspanin 2A): (adult stage, transcript expression) PMID:30650359
- ttk (tramtrack): (adult stage, immunohistochemistry) PMID:26293304; (adult stage, immunohistochemistry) PMID:29276156

Further genes annotated to more specific terms (10):
- lab (labial)
- msl-2 (male-specific lethal 2)
- Nhe2 (Na[+]/H[+] hydrogen exchanger 2)
- Bsg (Basigin)
- Sox21a (Sox21a)
- Vha100-2 (Vacuolar H[+] ATPase 100kD subunit 2)
- mex1 (midgut expression 1)
- Sxl (Sex lethal)
- dsx (doublesex)
- ct (cut)

Structure: adult midgut enterocyte
Specialized epithelial cell of the adult midgut. A large, polyploid, cuboidal or low-columnar epithelial cell with its nucleus in the middle and a mass of microvilli (brush border) on its apical surface. On its basal side, extensive infoldings of the plasma membrane form a labyrinth which fills the lower half of the cell. It is attached to adjacent enterocytes by smooth septate junctions.
Identifier: FBbt:00047182
Synonyms: adult midgut EC
Parent terms: is a adult enterocyte; is a midgut enterocyte; is a adult midgut epithelial cell
Child terms with annotated genes: enterocyte of posterior adult midgut epithelium (5); enterocyte of middle adult midgut epithelium (5)
